VAESBJ
Homo sapiens, Harmonizome dataset DepMap CRISPR Gene Dependency

Epithelioid Sarcoma cell line (Cancer Dependency Map)

Link: https://depmap.org/portal/cell_line/ACH-001702
Set type: cell line
Association: gene-cell line associations by sensitivity of cell line to gene knockdown
Measurement: relative cell proliferation

Genes (219):
MYO10, FGD1, MRGPRE, CATSPER2, MAB21L4, OGFOD3, ARHGEF35, RARRES2, MYH7, RAB40B, DCSTAMP, DND1, TTC7B, TUBB2A, RFPL3, OR2J2, ATG4B, RTP5, PLG, VENTX, PRDX1, TAAR6, ENO3, GPR142, SMARCC2,
ACVR1B, SIRPB1, ANKS3, NLRC4, KHDC1, SDSL, RAP1A, CCDC180, BPIFA3, PDE6G, TGM3, P2RX1, TCAF1, SFTPD, CPQ, MAZ, AQP12B, KEL, CMYA5, BDH2, HCN2, KRT6B, FLYWCH2, RP9, PLEK,
IPO4, DDX31, SPRED2, DUSP1, RTL8C, CSNK1D, CRK, KHDC1L, OR2J3, TRIM50, SLC26A11, THBS2, LIMD1, CEP44, TAGLN2, FMO1, ANXA8L1, PDZRN4, EGLN1, SMC1B, SEMA3G, OR10H5, GPR6, DNAI2, MDM4,
C11orf16, USP16, SLC25A20, UGT2A3, PRSS1, CYP2A13, CCHCR1, HNF1B, FSCN2, TNFSF14, TUBA3E, SMCO4, HERC2, GSTM4, SSTR2, SDC1, CRYGC, SAMD9, CPA1, GSTA2, IHH, ARSI, GRK7, PSG9, SEPHS1,
PON1, PSG8, ZNF34, BRPF3, CYTH1, S100A11, UGT2B17, NFKBIL1, PLCH1, USP42, SYT5, MYO1C, NLGN3, IER5, GAB1, RELB, OR7G3, CYP11B1, KCNA10, BTBD18, CCDC89, EGLN2, ZNF674, PIN4, NF1,
MXRA7, SIAH3, CDH12, CEP131, SLC16A14, KCNG1, PRSS50, MGLL, APOD, OTOA, PTPRR, TF, ZSWIM2, ARHGEF40, LAIR2, KIF1A, CSF1R, RAC3, ABLIM3, ZNF443, CAMKK2, SYTL3, DPRX, TSGA13, GPSM3,
NAT8, KLK14, SPDYE4, NEXMIF, BRAP, VWA3B, HDAC10, WDR89, CHRNB1, H2AC1, CYP2C8, SPATA31A7, SLC29A1, CCDC78, KRTDAP, FKBP10, LRCH4, GPRIN3, KANK4, NGLY1, FBF1, PROB1, CDK3, MOG, UBE2O,
PAN2, H3-3B, TAS2R3, GJC3, SSTR1, PSME3, UGT2B11, SCAF4, GNG5, IFT22, SCN11A, EPHB3, OR2B2, MDC1, ADPRHL1, RNF6, ZNF133, KDSR, HIF1AN, TRIM10, CFAP144, DMRTC2, ZNF862, ZNF532, KRT6A,
STRA6, GARIN1A, FEM1A, NRSN1, CDPF1, DPPA5, HOXA2, IFNA21, FKBP9, CCDC88A, TAS1R2, KIAA1755, RASA4, NXN, H2BC3, SSC4D, EMP2, AKNA, FHL2
